Organism: Homo sapiens
Source: Harmonizome dataset Sanger Dependency Map Cancer Cell Line Proteomics
Set type: cell line
Association: gene-cell line associations by differential expression of genes across cell lines
Measurement: protein expression by mass spectrometry

Higher abundance (96):
- ABAT (4-aminobutyrate aminotransferase)
- ABCC1 (ATP binding cassette subfamily C member 1 (ABCC1 blood group))
- ADAM10 (ADAM metallopeptidase domain 10)
- AGPAT1 (1-acylglycerol-3-phosphate O-acyltransferase 1)
- AKAP9 (A-kinase anchoring protein 9)
- ALKBH5 (alkB homolog 5, RNA demethylase)
- ATG9A (autophagy related 9A)
- ATP11A (ATPase phospholipid transporting 11A)
- B3GAT3 (beta-1,3-glucuronyltransferase 3)
- BAZ1A (bromodomain adjacent to zinc finger domain 1A)
- BET1L (Bet1 golgi vesicular membrane trafficking protein like)
- BROX (BRO1 domain and CAAX motif containing)
- C8orf33 (chromosome 8 open reading frame 33)
- CACTIN (cactin, spliceosome C complex subunit)
- CAMLG (calcium modulating ligand)
- CCDC134 (coiled-coil domain containing 134)
- CD276 (CD276 molecule)
- CHID1 (chitinase domain containing 1)
- CHLSN (cholesin)
- CWF19L2 (CWF19 like cell cycle control factor 2)
- DHCR7 (7-dehydrocholesterol reductase)
- DPPA4 (developmental pluripotency associated 4)
- EARS2 (glutamyl-tRNA synthetase 2, mitochondrial)
- FAM20B (FAM20B glycosaminoglycan xylosylkinase)
- FASTKD2 (FASTK mitochondrial RNA regulator 2)
- FBXO2 (F-box protein 2)
- FKRP (fukutin related protein)
- GALNT2 (polypeptide N-acetylgalactosaminyltransferase 2)
- GATM (glycine amidinotransferase)
- GBE1 (1,4-alpha-glucan branching enzyme 1)
- GCC1 (GRIP and coiled-coil domain containing 1)
- GID8 (GID complex subunit 8 homolog)
- GOLGB1 (golgin B1)
- HARS2 (histidyl-tRNA synthetase 2, mitochondrial)
- HAUS5 (HAUS augmin like complex subunit 5)
- HOXD3 (homeobox D3)
- HSDL1 (hydroxysteroid dehydrogenase like 1)
- KIAA2013 (KIAA2013)
- KIF13A (kinesin family member 13A)
- LEMD2 (LEM domain nuclear envelope protein 2)
- LMAN2L (lectin, mannose binding 2 like)
- LOC105378547
- LSG1 (large 60S subunit nuclear export GTPase 1)
- LSS (lanosterol synthase)
- MAP2K4 (mitogen-activated protein kinase kinase 4)
- MAP4K4 (mitogen-activated protein kinase kinase kinase kinase 4)
- MED23 (mediator complex subunit 23)
- MOGS (mannosyl-oligosaccharide glucosidase)
- MOV10 (Mov10 RNA helicase)
- MSL1 (MSL complex subunit 1)
- MYO15A (myosin XVA)
- NCLN (nicalin)
- NOL9 (nucleolar protein 9)
- NUDT19 (nudix hydrolase 19)
- NUMBL (NUMB like endocytic adaptor protein)
- NUP85 (nucleoporin 85)
- P4HA1 (prolyl 4-hydroxylase subunit alpha 1)
- P4HTM (prolyl 4-hydroxylase, transmembrane)
- PHRF1 (PHD and ring finger domains 1)
- PIEZO1 (piezo type mechanosensitive ion channel component 1 (Er blood group))
- PLD3 (phospholipase D family member 3)
- POLDIP2 (DNA polymerase delta interacting protein 2)
- PPP1R16A (protein phosphatase 1 regulatory subunit 16A)
- PRPF38A (pre-mRNA processing factor 38A)
- PTPRA (protein tyrosine phosphatase receptor type A)
- RAB5A (RAB5A, member RAS oncogene family)
- RARS2 (arginyl-tRNA synthetase 2, mitochondrial)
- RBM22 (RNA binding motif protein 22)
- SEC61A1 (SEC61 translocon subunit alpha 1)
- SGSH (N-sulfoglucosamine sulfohydrolase)
- SHPK (sedoheptulokinase)
- SIRT3 (sirtuin 3)
- SLC16A3 (solute carrier family 16 member 3)
- SLC25A1 (solute carrier family 25 member 1)
- SLC25A22 (solute carrier family 25 member 22)
- SLC25A46 (solute carrier family 25 member 46)
- SLC30A9 (solute carrier family 30 member 9)
- SRRM2 (serine/arginine repetitive matrix 2)
- SRSF3 (serine and arginine rich splicing factor 3)
- STX16 (syntaxin 16)
- SUGP1 (SURP and G-patch domain containing 1)
- SUGP2 (SURP and G-patch domain containing 2)
- SUPT6H (SPT6 homolog, histone chaperone and transcription elongation factor)
- TAF12 (TATA-box binding protein associated factor 12)
- TBK1 (TANK binding kinase 1)
- TMEM106B (transmembrane protein 106B)
- TMEM43 (transmembrane protein 43)
- TOR1A (torsin family 1 member A)
- TP53 (tumor protein p53)
- TP53BP1 (tumor protein p53 binding protein 1)
- TRAPPC6A (trafficking protein particle complex subunit 6A)
- TRIP12 (thyroid hormone receptor interactor 12)
- USP16 (ubiquitin specific peptidase 16)
- VASN (vasorin)
- XYLT2 (xylosyltransferase 2)
- YEATS4 (YEATS domain containing 4)

Lower abundance (97):
- DTD1 (D-aminoacyl-tRNA deacylase 1)
- FILIP1L (filamin A interacting protein 1 like)
- RBM17 (RNA binding motif protein 17)
- PDGFRB (platelet derived growth factor receptor beta)
- NUDT5 (nudix hydrolase 5)
- STAM (signal transducing adaptor molecule)
- RPP30 (ribonuclease P/MRP subunit p30)
- SYAP1 (synapse associated protein 1)
- FARSA (phenylalanyl-tRNA synthetase subunit alpha)
- PTX3 (pentraxin 3)
- ZNF706 (zinc finger protein 706)
- OXCT1 (3-oxoacid CoA-transferase 1)
- RPL11 (ribosomal protein L11)
- NNT (nicotinamide nucleotide transhydrogenase)
- MVK (mevalonate kinase)
- HSD3B1 (hydroxy-delta-5-steroid dehydrogenase, 3 beta- and steroid delta-isomerase 1)
- TPMT (thiopurine S-methyltransferase)
- HS1BP3 (HCLS1 binding protein 3)
- DPCD (deleted in primary ciliary dyskinesia homolog (mouse))
- EP400 (E1A binding protein p400)
- CYCS (cytochrome c, somatic)
- CISD1 (CDGSH iron sulfur domain 1)
- MTHFD2 (methylenetetrahydrofolate dehydrogenase (NADP+ dependent) 2, methenyltetrahydrofolate cyclohydrolase)
- RPL37A (ribosomal protein L37a)
- FARSB (phenylalanyl-tRNA synthetase subunit beta)
- SAAL1 (serum amyloid A like 1)
- KRT4 (keratin 4)
- DYNLT1 (dynein light chain Tctex-type 1)
- DYNLRB1 (dynein light chain roadblock-type 1)
- ECHDC3 (enoyl-CoA hydratase domain containing 3)
- POLE3 (DNA polymerase epsilon 3, accessory subunit)
- GNL3 (G protein nucleolar 3)
- LARP4B (La ribonucleoprotein 4B)
- SPAG7 (sperm associated antigen 7)
- BRCA1 (BRCA1 DNA repair associated)
- ZMYM2 (zinc finger MYM-type containing 2)
- HESX1 (HESX homeobox 1)
- CRLF2 (cytokine receptor like factor 2)
- MARK3 (microtubule affinity regulating kinase 3)
- ENO3 (enolase 3)
- CCDC106 (coiled-coil domain containing 106)
- AKAP17A (A-kinase anchoring protein 17A)
- VCAN (versican)
- PRR12 (proline rich 12)
- STAU2 (staufen double-stranded RNA binding protein 2)
- SCAMP1 (secretory carrier membrane protein 1)
- EIF2D (eukaryotic translation initiation factor 2D)
- TRIM2 (tripartite motif containing 2)
- C19orf47 (chromosome 19 open reading frame 47)
- RPS10P5 (ribosomal protein S10 pseudogene 5)
- INPP4A (inositol polyphosphate-4-phosphatase type I A)
- SIDT1 (SID1 transmembrane family member 1)
- PITPNB (phosphatidylinositol transfer protein beta)
- RNF25 (ring finger protein 25)
- WDR33 (WD repeat domain 33)
- RHOD (ras homolog family member D)
- C12orf43 (chromosome 12 open reading frame 43)
- UBIAD1 (UbiA prenyltransferase domain containing 1)
- NFKB2 (nuclear factor kappa B subunit 2)
- NDUFAF7 (NADH:ubiquinone oxidoreductase complex assembly factor 7)
- SOAT1 (sterol O-acyltransferase 1)
- GDPD3 (glycerophosphodiester phosphodiesterase domain containing 3)
- TBC1D24 (TBC1 domain family member 24)
- RPP38 (ribonuclease P/MRP subunit p38)
- MKKS (MKKS centrosomal shuttling protein)
- CEP295NL (CEP295 N-terminal like)
- GMPR2 (guanosine monophosphate reductase 2)
- GTF2H1 (general transcription factor IIH subunit 1)
- BTF3 (basic transcription factor 3)
- PTBP2 (polypyrimidine tract binding protein 2)
- STAT6 (signal transducer and activator of transcription 6)
- MAGED2 (MAGE family member D2)
- RPS23 (ribosomal protein S23)
- RABIF (RAB interacting factor)
- ADA (adenosine deaminase)
- CHMP4A (charged multivesicular body protein 4A)
- SORD (sorbitol dehydrogenase)
- UBE2A (ubiquitin conjugating enzyme E2 A)
- SKA3 (spindle and kinetochore associated complex subunit 3)
- CTDSPL2 (CTD small phosphatase like 2)
- LINC00919 (long independently transcribed non-coding RNA 919)
- DAB2IP (DAB2 interacting protein)
- ACTR10 (actin related protein 10)
- PDRG1 (p53 and DNA damage regulated 1)
- SDF2L1 (stromal cell derived factor 2 like 1)
- RPS15 (ribosomal protein S15)
- NAV1 (neuron navigator 1)
- KCTD15 (potassium channel tetramerization domain containing 15)
- CDH1 (cadherin 1)
- DECR1 (2,4-dienoyl-CoA reductase 1)
- POLR2F (RNA polymerase II, I and III subunit F)
- ABCF2 (ATP binding cassette subfamily F member 2)
- STAM2 (signal transducing adaptor molecule 2)
- PDHB (pyruvate dehydrogenase E1 subunit beta)
- ARID2 (AT-rich interaction domain 2)
- IRS2 (insulin receptor substrate 2)
- RPL17 (ribosomal protein L17)

Set: NCI-H2595
cell line derived from lung (Klijn et al., Nat. Biotechnol., 2015)
Link: https://cellmodelpassports.sanger.ac.uk/passports/SIDM00100
